NAD metabolic process (GO:0019674)
Danio rerio, FishEnrichr library GO Biological Process GeneRIF Predicted zscore

Set type: genes predicted for the term from their co-expression with genes already linked to it

Genes (78):
abrab, aicda, amh, arl13b, avpr1ab, bbs7, casp3a, casp8, cd180, cebp1, cebpa, cldnb, cxcl8a, cyp21a2, dnaaf11, dzip1l, egfra, elovl5, erg, fam49a, fgf1a, fgf23, fli1rs, foxg1a, foxq1a,
gadd45aa, gas7a, gcgrb, gnb1a, grk5, hif1aa, hs3st1l2, ifng1r, il1b, il6r, insm1a, kcnj13, klf2b, ly86, map1b, marchf8, mbd4, mcu, mef2b, mical2b, mmp25b, mpx, mtf1, mul2, ndel1b,
nocta, nqo1, nr5a1a, ostn, pax1b, pcdh15a, pmaip1, prune2, pth4, rac2, reep6, scinlb, selp, sigirr, slc12a10.2, slc30a10, slc4a1b, smad7, spi1b, sqstm1, sting1, tcf21, thraa, trib3, upk3b,
vipas39, wasb, xbp1
